Organism: Homo sapiens
Source: ChEA3 tissue library, fibroblast
Content: genes co-expressed with the factor in samples of this tissue

Co-expressed genes (300):
AP4S1, CLXN, STAG3L2, PSMA6P2, AL360294.1, TRMT112P6, RP11-443I9.1, AC006978.6, AC016700.4, ANP32BP1, HNRNPA1P63, APOC4-APOC2, RP4-725G10.3, PEX1, LRATD1, CTD-2186M15.1, MLPH, OR6R2P, CCNI, HPRT1, SLC30A3, PTGES3P1, MMD, NRP2, TIMM10B,
ABCB9, CD33, CENPA, GSTZ1, COX6B2, SAMD11, TRIM69, ZNF470, P2RX4, SETP22, PFDN2, RP11-2I17.1, TRIM66, DBI, NME6, GPAT3, TUBA4A, OPA3, SETP3, NPAP1, CYP3A43, SLC30A6, MRPL20, BCL2L15, TOGARAM2,
FBXO27, TMEM40, CP, RP11-745O10.4, KTN1, PTGES3L, CFHR1, MFF, SLC12A8, TMEM69, COX7C, UBA52, RAX2, UQCC1, ETV5, RNF216P1, TRPC3, RPS4XP1, CSAD, RPH3AL, RAB26, CACNA1F, EIF2B4, SLC25A34, CYP4B1,
ZMAT2, MUTYH, TPSB2, LCN12, P2RX5-TAX1BP3, MTHFD1L, SPP2, FFAR1, UNC79, PTK6, CDHR4, NALF1, ISY1, ZBED8, TRIM54, GNG7, DOCK8, SMIM12, SOBP, POFUT4, CTB-50L17.14, RCC1, PEX26, AFG2A, SYTL1,
PTGES2, RP11-617J18.1, SLC22A11, TSNAX, TREX2, AC073551.1, CALCRL, POLR2J2, UBE2M, ZNF536, EMC10, TBXAS1, TMEM273, RPS4XP3, AMMECR1L, PGAM1, AP000357.4, ZFYVE26, RP11-34P1.1, NFS1, MUC5B, SUCLG1, LRRC36, AFMID, FHIT,
RP11-112J1.1, ALG3, FAM78A, FREM2, ARFRP1, RP11-597G23.1, SLC19A3, DNAH17, GNB1L, RBM17, ATG4A, ANKRD35, ST18, ANKFN1, PLA2G5, TMEM17, A1CF, RP11-730A19.5, ACTMAP, PKD1P6, COX5A, CIMIP5, ZC3H8, RUNDC3A, FOXN3,
GPAT4, TRPM3, GOLGA8G, THG1L, TMEM233, RIMKLA, SPEN, METRN, RP4-701O16.5, SAP130, RUMY1, CARM1LP, GABRQ, MRE11, TCIRG1, PLA2G10, CRACR2A, SWSAP1, ADAM29, SLC6A20, FBXL8, RAB5IF, RSBN1L, ANKRD19P, USP3,
ZNF605, RP3-403A15.5, POP5, SORD2P, MRPL14, MANEAL, RNASEH2C, PTGDR2, TAF1, CALCB, NPAS3, FUZ, RP11-435I10.4, TMEM145, ACTR3C, ARIH2OS, TAF2, CTB-167G5.6, RPL21P135, FUT2BP, PSTPIP1, C1DP1, EIF3K, FAH, CLDN16,
TRPM6, NDUFA10, DIRAS2, TRIM36, CCDC39, CTD-2245F17.3, STK32C, HMGB1P8, ZNF875, FLG2, MYO15A, RP11-133K1.1, ASB18, CTC-454I21.3, RHBDF2, C1orf94, ZNF419, RPL15P2, APBB3, CLN3, TMEM45B, CFAP92, AMD1P4, CYTH4, GABARAP,
TSPAN19, PAPOLB, COPZ1, WNT7B, LINC02898, PDE4C, MPPE1, RP11-44D5.1, SEPTIN9, NSUN5P2, RASD2, TIMELESS, EP400P1, RUNDC1, PRPF19, ANKRD44, CDKL5, CFAP74, IFNLR1, C7orf25, INO80D, UVSSA, CNOT6, INO80B, AIM2,
NDRG2, TESK2, KANSL3, HOXA3, EPHA4, GOLGA2P5, INTS3, CLNK, HAP1, TERF2, MIGA1, RP11-74C1.2, KCNJ10, MAP3K9, ZNF713, POLR1C, TERF2IP, LLPH, FCHO1, GINS2, ADSS1, CD28, TLL2, RFK, RP11-570L14.1,
BRIX1, ARHGAP1, LAX1, TARM1, COX15, POLD4, LYRM2, C1orf210, ANKLE1, KCTD19, TMEM97, ZNF716, TEKT4P2, PSME2, HAMP, AC156455.2, RNF125, MCUR1, RHBDL2, ANKRD62, CTB-63M22.1, RPS27A, ERMN, CYP4F11, LDLRAP1

Transcription factor: ZNF619 (zinc finger protein 619)
